Organism: Homo sapiens
Source: DSigDB
Evidence: ChEMBL activity

Targets (2):
- CYP3A4 (cytochrome P450 family 3 subfamily A member 4): AC50 7943.28 nM; AC50 15848.9 nM; Potency 7943.3 nM; Potency 15848.9 nM
- CYP2D6 (cytochrome P450 family 2 subfamily D member 6 (gene/pseudogene)): AC50 398.11 nM; Potency 398.1 nM

Compound: Rilmenidine
